# Lung_Guo06_30genes

Organism: Homo sapiens
Source: GeneSigDB
Tissue: Lung
Study organism: Human
Platform: affy_HG-U95Av2
Source paper: PMID 16740756, Table21

Table 2. Marker genes to predict the tumor stage and differentiation of lung adenocarcinoma

Genes (19):
- CCNB1 (cyclin B1)
- COL1A1 (collagen type I alpha 1 chain)
- CRYM (crystallin mu)
- DIO2 (iodothyronine deiodinase 2)
- FCGBP (Fc gamma binding protein)
- FMO2 (flavin containing dimethylaniline monoxygenase 2)
- GBP2 (guanylate binding protein 2)
- GPR6 (G protein-coupled receptor 6)
- IDUA (alpha-L-iduronidase)
- L1CAM (L1 cell adhesion molecule)
- LGALS4 (galectin 4)
- LYL1 (LYL1 basic helix-loop-helix family member)
- MTHFD2 (methylenetetrahydrofolate dehydrogenase (NADP+ dependent) 2, methenyltetrahydrofolate cyclohydrolase)
- PCLAF (PCNA clamp associated factor)
- PDK2 (pyruvate dehydrogenase kinase 2)
- PLOD2 (procollagen-lysine,2-oxoglutarate 5-dioxygenase 2)
- PRKCE (protein kinase C epsilon)
- PTPN13 (protein tyrosine phosphatase non-receptor type 13)
- RAB27B (RAB27B, member RAS oncogene family)
